congenital generalized lipodystrophy type 4
Homo sapiens, GenCC gene-disease validity submissions

Identifier: MONDO:0013225

Genes (1):
- CAVIN1 (caveolae associated protein 1): strong (autosomal recessive, Ambry Genetics); strong (autosomal recessive, Labcorp Genetics (formerly Invitae)) PMID:20300641 PMID:20684003; supportive (autosomal recessive, Orphanet) PMID:20684003 PMID:27894728
